Organism: Homo sapiens
Source: Probes & Drugs

Targets (8):
- F2 (coagulation factor II, thrombin): biochemical pActivity 8.46
- KLKB1 (kallikrein B1): biochemical pActivity 8.08
- ST14 (ST14 transmembrane serine protease matriptase): biochemical pActivity 7.26
- F10 (coagulation factor X): biochemical pActivity 8.62
- TMPRSS11D (transmembrane serine protease 11D): inhibitor; biochemical pActivity 7.72
- TMPRSS2 (transmembrane serine protease 2): inhibitor; biochemical pActivity 7.7
- TMPRSS6 (transmembrane serine protease 6): biochemical pActivity 6.77
- PLG (plasminogen): biochemical pActivity 7.41

Compound: PMID21741839C5
